NFYB (part 1 of 3)
Homo sapiens, Harmonizome dataset ENCODE Transcription Factor Targets

nuclear transcription factor Y, beta. The protein encoded by this gene is one subunit of a trimeric complex, forming a highly conserved transcription factor that binds with high specificity to CCAAT motifs in the promoter regions in a variety of genes. This gene product, subunit B, forms a tight dimer with the C subunit, a prerequisite for subunit A association. The resulting trimer binds to DNA with high specificity and affinity. Subunits B and C each contain a histone-like motif. Observation of the histone nature of these subunits is supported by two types of evidence; protein sequence alignments and experiments with mutants. [provided by RefSeq, Jul 2008] (NCBI Entrez Gene Database, 4801)

Link: http://www.ncbi.nlm.nih.gov/gene/4801
Set type: transcription factor
Association: target gene-transcription factor associations by binding of transcription factor near transcription start site of gene
Measurement: transcription factor DNA-binding by ChIP-seq

Genes (7762):
A4GALT, AADAT, AAGAB, AAMDC, AAMP, AAR2, AARS1, AASDH, AASDHPPT, AASS, AATF, ABAT, ABCA11P, ABCA15P, ABCA6, ABCA7, ABCB6, ABCB7, ABCB8, ABCD2, ABCE1, ABCF2, ABCF3, ABCG2, ABHD1,
ABHD10, ABHD11, ABHD12, ABHD15, ABHD17A, ABHD17B, ABHD18, ABHD2, ABHD3, ABHD4, ABHD5, ABHD8, ABI3, ABL1, ABRACL, ABT1, ABTB1, ABTB2, ACAA1, ACAA2, ACAD10, ACAD11, ACAD9, ACADM, ACAP2,
ACAT1, ACAT2, ACBD3, ACBD5, ACBD7, ACD, ACE, ACHE, ACIN1, ACLY, ACO2, ACOT13, ACOT2, ACOT4, ACOT7, ACOT8, ACOT9, ACOX1, ACSL3, ACSL4, ACSL5, ACSM3, ACSS2, ACTA2, ACTB,
ACTG1, ACTL6A, ACTL6B, ACTL8, ACTMAP, ACTN1, ACTN3, ACTR1A, ACTR1B, ACTR2, ACTR3, ACTR3B, ACTR5, ACTR8, ACVR1, ACVR2A, ACVR2B, ACVRL1, ACY1, ACY3, ACYP1, ACYP2, ADAD2, ADAM10, ADAM17,
ADAM22, ADAM9, ADAMTS15, ADAMTS16, ADAMTS17, ADAMTS4, ADAP1, ADARB2, ADARB2-AS1, ADAT2, ADCK2, ADCY10, ADCY3, ADD1, ADD2, ADGRF3, ADGRG7, ADGRV1, ADH1C, ADHFE1, ADI1, ADIPOR1, ADIPOR2, ADISSP, ADK,
ADNP, ADNP2, ADORA2A, ADORA2A-AS1, ADORA2B, ADPGK, ADRB2, ADRM1, ADSS2, AEN, AFAP1, AFF1, AFG2B, AFG3L2, AFMID, AFTPH, AGAP3, AGBL5, AGER, AGFG2, AGO1, AGO3, AGO4, AGPAT1, AGPAT4,
AGPAT5, AGPS, AGRN, AGTRAP, AHCTF1, AHCYL2, AHI1, AHI1-DT, AHNAK2, AHSA1, AICDA, AIDA, AIFM1, AIG1, AIM2, AIMP1, AIMP2, AIP, AIRIM, AK2, AK9, AKAP10, AKAP11, AKAP13, AKAP17A,
AKAP5, AKAP8, AKAP8L, AKIP1, AKIRIN1, AKR1A1, AKR1B1, AKR1C1, AKR1E2, AKR7A2, AKR7A2P1, AKT1S1, AKT2, AKTIP, ALAD, ALCAM, ALDH16A1, ALDH1A2, ALDH1B1, ALDH2, ALDH3A2, ALDH4A1, ALDH6A1, ALDH7A1, ALDH8A1,
ALDH9A1, ALDOA, ALDOC, ALG11, ALG12, ALG1L1P, ALG2, ALG3, ALG5, ALG8, ALG9, ALK, ALKBH3, ALKBH5, ALKBH6, ALKBH7, ALKBH8, ALMS1, ALOX12B, ALPK1, ALS2, ALS2CL, ALYREF, AMD1, AMDHD2,
AMER1, AMH, AMIGO3, AMMECR1L, AMN1, AMOT, AMZ2, ANAPC10, ANAPC11, ANAPC13, ANAPC15, ANAPC16, ANAPC5, ANAPC7, ANGPTL3, ANGPTL5, ANK2, ANKAR, ANKHD1, ANKHD1-EIF4EBP3, ANKIB1, ANKMY1, ANKMY2, ANKRA2, ANKRD11,
ANKRD12, ANKRD16, ANKRD17, ANKRD22, ANKRD27, ANKRD28, ANKRD30BL, ANKRD33B, ANKRD34A, ANKRD35, ANKRD37, ANKRD39, ANKRD44, ANKRD49, ANKRD50, ANKRD54, ANKRD9, ANKS3, ANKZF1, ANLN, ANO10, ANO8, ANO9, ANP32A, ANP32E,
ANTKMT, ANXA1, ANXA4, ANXA6, AOPEP, AP1AR, AP1B1P1, AP1G1, AP1G2, AP1S1, AP1S2, AP2A1, AP2M1, AP3D1, AP3M1, AP3M2, AP4B1, AP4M1, AP4S1, AP5S1, AP5Z1, APAF1, APBA3, APBB1IP, APBB3,
APC2, APEH, APEX1, APEX2, APH1A, API5, APIP, APLP2, APMAP, APOA5, APOBEC3B, APOBR, APOC1, APOC1P1, APOC2, APOC4, APOC4-APOC2, APOE, APOL6, APOLD1, APOM, APOO, APPL1, APRT, APTX,
AQP10, AQP3, AQP6, ARAF, ARAP1, ARC, ARF3, ARF4, ARF6, ARFGAP1, ARFGAP2, ARFGEF2, ARFIP2, ARG2, ARHGAP11A, ARHGAP11B, ARHGAP12, ARHGAP15, ARHGAP18, ARHGAP19, ARHGAP19-SLIT1, ARHGAP21, ARHGAP22, ARHGAP26, ARHGAP27,
ARHGAP29, ARHGAP30, ARHGAP31, ARHGAP33, ARHGAP4, ARHGAP42, ARHGAP5, ARHGAP5-AS1, ARHGAP9, ARHGDIG, ARHGEF10, ARHGEF2, ARHGEF6, ARID1A, ARID3B, ARID4A, ARID4B, ARID5A, ARIH2, ARIH2OS, ARK2C, ARL13B, ARL14, ARL14EP, ARL15,
ARL16, ARL2, ARL2-SNX15, ARL2BP, ARL3, ARL4A, ARL4D, ARL5B, ARL5C, ARL6IP1, ARL6IP5, ARL6IP6, ARMC1, ARMC5, ARMC6, ARMC9, ARMCX2, ARMCX6, ARMH1, ARMH4, ARNT, ARPC4, ARPC4-TTLL3, ARPC5, ARRB2,
ARRDC3, ARRDC4, ARSK, ARV1, ARVCF, ARX, ASAH1, ASAP1, ASAP2, ASAP3, ASB16-AS1, ASB7, ASB9, ASCC1, ASCC3, ASCL2, ASF1A, ASF1B, ASH2L, ASL, ASNS, ASPH, ASPHD1, ASPM, ASPSCR1,
ASXL1, ATAD2, ATAD2B, ATAD3A, ATAD3B, ATAD5, ATF1, ATF2, ATF3, ATF4, ATF5, ATF6, ATF6B, ATF7, ATF7IP, ATF7IP2, ATG10, ATG101, ATG13, ATG16L1, ATG2A, ATG3, ATG4A, ATG4B, ATG4C,
ATG5, ATG7, ATG9A, ATL2, ATL3, ATM, ATOH1, ATOSB, ATP10D, ATP1A1-AS1, ATP1A3, ATP1B1, ATP1B3, ATP2A1, ATP2A2, ATP2B4, ATP2C1, ATP5F1B, ATP5F1E, ATP5IF1, ATP5MC1, ATP5MF, ATP5MF-PTCD1, ATP5MK, ATP5PB,
ATP5PD, ATP5PF, ATP6AP1, ATP6AP2, ATP6V0A2, ATP6V0B, ATP6V0D1, ATP6V0E2, ATP6V1A, ATP6V1B2, ATP6V1C1, ATP6V1E1, ATP6V1G1, ATP6V1G2, ATP7B, ATP8A1, ATP8B2, ATP9A, ATP9B, ATPAF2, ATR, ATRIP, ATRX, ATXN1, ATXN2L,
ATXN3, ATXN7L2, AUP1, AURKA, AURKAIP1, AURKB, AURKC, AVL9, AVPI1, AXDND1, AXIN2, AZI2, AZIN1, AZIN2, B2M, B3GALNT2, B3GALT6, B3GAT3, B3GNT2, B3GNT3, B3GNT7, B4GALNT4, B4GALT2, B4GALT3, B4GALT6,
B9D1, B9D2, BABAM1, BACC1, BAD, BAG2, BAG4, BAG5, BAGE, BAGE2, BAGE3, BAGE4, BAGE5, BAHD1, BAIAP2, BAK1, BAMBI, BANF1, BARD1, BARHL2, BASP1P1, BATF3, BAX, BAZ1A, BAZ1B,
BAZ2A, BBIP1, BBLN, BBS1, BBS10, BBS12, BBS7, BBS9, BBX, BCAN, BCAS3, BCAT2, BCCIP, BCDIN3D, BCKDHA, BCKDHB, BCL10, BCL2L1, BCL2L11, BCL7A, BCL7B, BCLAF1, BDNF-AS, BDP1, BEND3,
BEND4, BEND6, BEST1, BET1, BET1L, BEX3, BFAR, BHLHA15, BHLHE40, BICD1, BICD2, BICDL1, BICRA, BIRC2, BIRC6, BIVM, BKGD, BLK, BLM, BLMH, BLNK, BLOC1S1, BLOC1S1-RDH5, BLOC1S3, BLOC1S6,
BLTP2, BLVRA, BLVRB, BLZF1, BMAL1, BMAL2, BMF, BMP2, BMP6, BMP8A, BMP8B, BMPR2, BNIP2, BNIP3, BNIP3L, BOLA1, BOLA3, BOLA3-DT, BOP1, BORA, BORCS5, BORCS6, BORCS7, BORCS7-ASMT, BORCS8,
BORCS8-MEF2B, BPGM, BPNT1, BPTF, BRAF, BRAP, BRAT1, BRCA1, BRCA2, BRCC3, BRD10, BRD7, BRD8, BRDT, BRF1, BRF2, BRINP2, BRIP1, BRIX1, BRK1, BRMS1, BRMS1L, BROX, BRPF1, BRPF3,
BRSK2, BRWD1, BRWD3, BSDC1, BSG, BSPRY, BST2, BSX, BTBD18, BTBD19, BTBD7, BTD, BTG1, BTG2, BTN2A1, BTN2A2, BTN2A3P, BTN3A1, BTN3A2, BTN3A3, BUB1, BUB1B, BUB3, BUD13, BUD23,
BUD31, BZW2, C11orf24, C11ORF48, C11orf65, C11orf71, C11orf91, C12orf43, C12orf57, C12orf60, C12orf75, C12orf76, C14orf119, C14orf93, C15orf61, C16orf46, C16orf95, C18orf32, C18orf54, C19orf44, C19orf47, C19orf48P, C19orf73, C19orf81, C1D,
C1GALT1, C1GALT1C1, C1orf116, C1orf174, C1orf185, C1orf216, C1orf35, C1orf50, C1orf74, C1QL1, C1QTNF6, C20orf96, C21orf58, C21orf91, C22orf39, C2CD2L, C2CD3, C2CD5, C2orf15, C2orf42, C2orf69, C2orf76, C3AR1, C3orf38, C4BPB,
C4orf33, C4orf46, C5AR1, C5orf15, C5orf22, C5orf34, C5orf58, C6orf62, C7orf57, C8orf44, C8orf44-SGK3, C8orf76, C9orf163, C9orf40, C9orf43, C9orf72, C9orf78, C9orf85, CA5B, CA5BP1, CAAP1, CAB39L, CABIN1, CABLES2, CABYR,
CACFD1, CACNA1E, CACNA1G, CACNA2D1, CACNB1, CACNB3, CACTIN, CACUL1, CADM1, CADM2, CAGE1, CALCOCO1, CALD1, CALHM1, CALM2, CALM3, CALN1, CALR, CALR3, CALU, CAMK2D, CAMK2N2, CAMKK1, CAMKK2, CAMLG,
CAMSAP2, CAMTA1, CAND1, CANX, CAP1, CAPN10, CAPN2, CAPN5, CAPN7, CAPRIN1, CAPRIN2, CAPSL, CAPZA1, CAPZB, CARD16, CARD19, CARHSP1, CARINH, CARMN, CARNMT1, CASK, CASP2, CASP8, CASP8AP2, CASP9,
CAST, CASTOR1, CASZ1, CAT, CATSPER2P1, CATSPERE, CATSPERG, CAVIN1, CAVIN2, CAVIN3, CBFA2T2, CBFB, CBLB, CBLN1, CBR1, CBS, CBX1, CBX2, CBX3, CBX3P2, CBX4, CBX5, CBX6, CBX8, CBY1,
CBY2, CC2D1B, CCAR1, CCDC102A, CCDC112, CCDC116, CCDC12, CCDC126, CCDC134, CCDC137, CCDC14, CCDC140, CCDC146, CCDC148, CCDC15, CCDC150, CCDC157, CCDC159, CCDC163, CCDC167, CCDC171, CCDC18, CCDC180, CCDC184, CCDC186,
CCDC191, CCDC196, CCDC197, CCDC25, CCDC28A, CCDC32, CCDC34, CCDC47, CCDC50, CCDC51, CCDC57, CCDC6, CCDC60, CCDC61, CCDC66, CCDC71L, CCDC77, CCDC8, CCDC82, CCDC85B, CCDC85C, CCDC87, CCDC88A, CCDC89, CCDC9,
CCDC93, CCIN, CCL1, CCL5, CCM2, CCN4, CCNA1, CCNA2, CCNB1, CCNB1IP1, CCNB2, CCND1, CCND2, CCND3, CCNE2, CCNF, CCNG1, CCNG2, CCNH, CCNI, CCNJ, CCNK, CCNL2, CCNO, CCNT1,
CCNT2, CCNYL1, CCP110, CCPG1, CCR3, CCR7, CCS, CCSER2, CCT2, CCT3, CCT6A, CCT6A2P, CCT6A3P, CCT6B, CCT7, CCT8, CCZ1, CCZ1B, CD101, CD14, CD164, CD1D, CD200R1, CD22, CD276,
CD2BP2, CD300A, CD300LB, CD320, CD38, CD40, CD46, CD47, CD55, CD59, CD63, CD70, CD72, CD74, CD79A, CD80, CD82, CDA, CDADC1, CDC14A, CDC14B, CDC20, CDC20B, CDC23, CDC25A,
CDC25B, CDC25C, CDC40, CDC42, CDC42BPB, CDC42EP2, CDC42EP3, CDC42EP4, CDC42SE1, CDC45, CDC50A, CDC50CP, CDC5L, CDC6, CDC7, CDC73, CDCA2, CDCA3, CDCA4, CDCA5, CDCA7, CDCA8, CDCP1, CDH1, CDH12,
CDH15, CDH17, CDH18, CDH3, CDIN1, CDIP1, CDK1, CDK13, CDK16, CDK17, CDK18, CDK19, CDK2, CDK2AP2, CDK4, CDK5, CDK5R2, CDK5RAP1, CDK5RAP2, CDK5RAP3, CDK7, CDKL2, CDKL5, CDKN1A, CDKN1B,
CDKN1C, CDKN2A, CDKN2AIP, CDKN2B-AS1, CDKN2C, CDKN2D, CDKN3, CDNF, CDPF1, CDR2, CDR2L, CDS2, CDV3, CEBPG, CEBPZ, CELA2A, CELF1, CELF6, CELSR3, CEMP1, CENATAC, CENPA, CENPC, CENPE, CENPF,
CENPI, CENPK, CENPL, CENPM, CENPN, CENPP, CENPQ, CENPT, CENPU, CEP104, CEP126, CEP131, CEP135, CEP152, CEP162, CEP164, CEP170, CEP192, CEP20, CEP250, CEP290, CEP295, CEP350, CEP41, CEP43,
CEP44, CEP55, CEP57, CEP57L1, CEP63, CEP68, CEP70, CEP83, CEP85, CEP85L, CEP89, CEP95, CEP97, CEPT1, CERS5, CERS6, CETN2, CETN3, CETN4P, CFAP119, CFAP126, CFAP141, CFAP161, CFAP184, CFAP20,
CFAP206, CFAP20DC, CFAP210, CFAP251, CFAP299, CFAP36, CFAP410, CFAP418, CFAP43, CFAP68, CFAP92, CFDP1, CFH, CFL1, CFLAR, CFLAR-AS1, CGA, CGB1, CGB2, CGGBP1, CGN, CGRRF1, CHAC1, CHAC2, CHAF1A,
CHCHD1, CHCHD10, CHCHD2, CHCHD3, CHCHD5, CHCHD6, CHCHD7, CHD1, CHD2, CHD6, CHD8, CHD9, CHEK1, CHEK2, CHERP, CHI3L1, CHIC2, CHKA, CHLSN, CHMP4A, CHMP4B, CHN2, CHORDC1, CHP1, CHPF,
CHPF2, CHRAC1, CHRD, CHRM5, CHRNA5, CHRNA9, CHRNB1, CHST12, CHST14, CHST2, CHST7, CHSY1, CHTF18, CIAO2A, CIART, CIB1, CIB4, CIC, CIMAP3, CIMIP4, CIP2A, CIPC, CIRBP, CIRBP-AS1, CISD1,
CISD2, CISH, CIT, CITED2, CITED4, CKAP2, CKAP2L, CKAP4, CKAP5, CKB, CKS1B, CKS2, CLASP1, CLASP2, CLCC1, CLCN3, CLCN4, CLCN6, CLDN11, CLDN12, CLDN23, CLDN5, CLDND2, CLEC12A, CLEC16A,
CLEC4GP1, CLHC1, CLIC4, CLIC6, CLIP2, CLIP4, CLK2, CLN3, CLN5, CLN6, CLNK, CLNS1A, CLOCK, CLP1, CLPTM1, CLPX, CLSPN, CLSTN3, CLTA, CLTC, CLUHP3, CMA1, CMC1, CMC2, CMC4,
CMIP, CMPK1, CMTM3, CMTR2, CNBP, CNDP2, CNEP1R1, CNIH1, CNIH4, CNN1, CNN2, CNNM2, CNNM3, CNOT1, CNOT10, CNOT12, CNOT2, CNOT3, CNOT6, CNOT7, CNOT9, CNPPD1, CNPY2, CNPY3, CNPY4,
CNST, CNTD1, CNTN1, CNTN5, CNTROB, COA3, COA4, COA7, COA8, COBL, COG2, COG3, COG5, COG6, COG8, COIL, COL10A1, COL16A1, COL1A1, COL1A2, COL25A1, COL4A5, COL4A6, COL5A1, COL6A4P1,
COL6A5, COL7A1, COLEC11, COLGALT1, COMMD10, COMMD6, COMMD7, COMMD8, COP1, COPA, COPB1, COPB2, COPE, COPG2, COPS3, COPS4, COPS6, COPS7A, COPS8, COPZ1, COQ10A, COQ10B, COQ2, COQ6, COQ7,
COQ8A, COQ8B, CORIN, CORO1A, CORO1C, CORO7, CORO7-PAM16, COTL1, COX10, COX11, COX14, COX16, COX17, COX18, COX5A, COX5B, COX6A1, COX6B1, COX6B2, COX7A2L, COX8A, COXFA4L2, CPAP, CPD, CPEB3,
CPEB4, CPLANE2, CPNE2, CPNE3, CPNE8, CPO, CPQ, CPS1, CPSF2, CPSF3, CPT1A, CPTP, CR1, CR1L, CRAT, CRCP, CREB3, CREB3L2, CREB3L3, CREB3L4, CREBL2, CREBRF, CREG1, CRELD1, CRELD2,
CREM, CRIP3, CRIPT, CRISPLD2, CRKL, CRLF3, CRLS1, CRNDE, CROT, CRTAM, CRTC2, CRY1, CRY2, CRYBG1, CRYL1, CRYM, CRYZL1, CS, CSAD, CSE1L, CSF2RA, CSKMT, CSNK1A1, CSNK1G1, CSNK1G3,
CSPP1, CSRNP1, CSRP1, CSTF1, CSTF3, CT55, CTBS, CTC1, CTCF, CTDP1, CTDSP1, CTDSP2, CTDSPL, CTDSPL2, CTF1, CTH, CTNNBIP1, CTNNBL1, CTNND1, CTNS, CTPS1, CTR9, CTRB1, CTSB, CTSC,
CTSF, CTSL, CTSL3P, CTSV, CTSZ, CTTNBP2NL, CTU2, CUEDC2, CUL3, CUL7, CUTA, CWC15, CWF19L1, CXCL10, CXorf58, CXorf65, CXXC1, CXXC4, CYB561A3, CYB561D1, CYB561D2, CYB5A, CYB5B, CYB5D2, CYB5R1,
CYB5R2, CYB5R4, CYB5R5, CYBB, CYBC1, CYBRD1, CYCS, CYFIP2, CYLD, CYP1A1, CYP1B1, CYP20A1, CYP24A1, CYP26A1, CYP2C19, CYP2R1, CYP2U1, CYP39A1, CYP3A5, CYP46A1, CYP4F12, CYP4F2, CYP4F3, CYP51A1, CYREN,
CYRIA, CYRIB, CYS1, CYSRT1, CYSTM1, CYTH2, DAAM1, DAB1, DACH2, DACT1, DACT3, DAD1, DAG1, DALRD3, DANCR, DAP, DAP3, DAPK3, DAPL1, DAPP1, DARS2, DAZAP1, DAZAP2, DBF4, DBI,
DBP, DBT, DCAF1, DCAF11, DCAF12, DCAF13, DCAF15, DCAF16, DCAF17, DCAF4, DCAF6, DCAF7, DCAF8, DCAKD, DCBLD1, DCBLD2, DCDC1, DCK, DCLRE1B, DCLRE1C, DCP2, DCPH1, DCPS, DCTD, DCTN2,
DCTN3, DCTN4, DCTN5, DCTPP1, DCUN1D1, DCUN1D2, DCUN1D3, DCUN1D4, DCUN1D5, DCXR, DDA1, DDB1, DDB2, DDHD2, DDI2, DDIAS, DDIT3, DDIT4, DDN, DDO, DDOST, DDRGK1, DDX10, DDX11, DDX12P,
DDX20, DDX23, DDX24, DDX28, DDX39A, DDX39B, DDX4, DDX41, DDX42, DDX46, DDX49, DDX5, DDX50, DDX51, DDX53, DDX54, DDX56, DDX59, DDX6, DEDD2, DEFB110, DEFB129, DEK, DELE1, DEMA1,
DENND2B, DENND2C, DENND3, DENND4A, DENND4B, DENND5A, DEPDC1, DEPDC1B, DEPDC4, DEPDC7, DEPTOR, DERL1, DERL2, DERL3, DESI1, DESI2, DEXI, DFFA, DFFB, DGCR2, DGCR6L, DGCR8, DGKA, DGKI, DGLUCY,
DGUOK, DHCR24, DHCR7, DHDDS, DHDH, DHFR, DHFR2, DHODH, DHPS, DHRS1, DHRS11, DHRS12, DHRS2, DHRS7, DHRS7B, DHTKD1, DHX15, DHX29, DHX30, DHX32, DHX34, DHX35, DHX38, DHX40, DHX57,
DHX58, DHX8, DIABLO, DIAPH1, DIAPH2, DIAPH3, DICER1, DICER1-AS1, DIDO1, DIMT1, DIP2A, DIP2B, DIRAS1, DIS3, DISP2, DKC1, DKKL1, DLAT, DLD, DLEU1, DLEU2, DLG1, DLG2, DLG3, DLGAP1,
DLGAP5, DLX1, DLX2, DLX3, DLX4, DLX6, DMAC2, DMAC2L, DMAP1, DMRT2, DMRTA1, DMRTC2, DMWD, DMXL1, DNAAF10, DNAAF3, DNAAF4-CCPG1, DNAAF6, DNAAF8, DNAAF9, DNAH5, DNAH6, DNAH8, DNAH9, DNAI1,
DNAI3, DNAI4, DNAJB1, DNAJB11, DNAJB14, DNAJB2, DNAJB3P, DNAJB5, DNAJB9, DNAJC1, DNAJC10, DNAJC12, DNAJC13, DNAJC14, DNAJC16, DNAJC19, DNAJC21, DNAJC24, DNAJC27, DNAJC27-AS1, DNAJC3, DNAJC30, DNAJC4, DNAJC5, DNAJC8,
DNAJC9, DNAJC9-AS1, DNAL1, DNAL4, DNALI1, DNASE1L1, DNASE1L3, DND1, DNLZ, DNM1L, DNM2, DOCK11, DOCK4, DOCK9, DOHH, DOK2, DOK3, DOLPP1, DOP1A, DORIP1, DPAGT1, DPCD, DPEP2, DPF1, DPF3,
DPH1, DPH2, DPH3, DPH6, DPP3, DPP7, DPP8, DPP9, DPY19L1, DPY19L3, DR1, DRAM1, DRAM2, DRC10, DRC12, DRC3, DRC9, DROSHA, DSCC1, DSCR4, DSCR8, DSCR9, DSE, DSEL, DSTN,
DTD1, DTL, DTWD1, DTWD2, DTYMK, DUS2, DUS3L, DUS4L, DUSP10, DUSP13B, DUSP14, DUSP16, DUSP19, DUSP22, DUSP23, DUSP28, DUSP4, DUSP5, DUSP6, DUSP7, DUSP8, DVL2, DVL3, DXO, DYDC1,
DYDC2, DYNC1H1, DYNC2I1, DYNLL2, DYNLRB1, DYNLRB2, DYNLT2, DYNLT4, DYRK1A, DYRK1B, DZANK1, DZIP1, DZIP3, E2F1, E2F2, E2F3, E2F7, E2F8, E4F1, EAF2, EARS2, EBAG9, EBF1, EBF2, EBP,
EBPL, ECD, ECE1, ECE2, ECI1, ECPAS, ECSIT, EDA, EDA2R, EDC3, EDEM1, EDEM3, EDF1, EEA1, EEF1AKMT3, EEF1DP3, EEF1E1, EEF1E1-BLOC1S5, EEF1G, EEF2K, EEFSEC, EEIG1, EEIG2, EEPD1, EFCAB11,
EFCAB12, EFCAB13, EFCAB14, EFCAB6, EFHC1, EFHC2, EFHD1, EFNA4, EFNA5, EFNB1, EFNB2, EFNB3, EFR3B, EGFEM1P, EGLN1, EGLN2, EHBP1L1, EHD1, EHD3, EHD4, EHF, EHHADH, EID1, EIF1, EIF1AD,
EIF1AX, EIF2A, EIF2AK1, EIF2AK3, EIF2B1, EIF2B2, EIF2B3, EIF2B4, EIF2B5, EIF2S2, EIF3B, EIF3D, EIF3E, EIF3F, EIF3H, EIF3I, EIF3J, EIF3K, EIF3M, EIF4A1, EIF4A2, EIF4B, EIF4E, EIF4E2, EIF4EBP2,
EIF4ENIF1, EIF4G1, EIF4G2, EIF4G3, EIF4H, EIF5, EIF5A2, EIF5B, EIPR1, ELAC1, ELAC2, ELAPOR1, ELAVL1, ELAVL2, ELAVL3, ELF1, ELF3, ELK1, ELK4, ELL, ELL2, ELL3, ELMO2, ELMOD2, ELMOD3,
ELOC, ELOVL1, ELOVL3, ELOVL5, ELP2, ELP3, ELP4, ELP6, EMBP1, EMC10, EMC2, EMC6, EMC7, EMC9, EMD, EME1, EMG1, EML2, EMP1, EMP3, EMSY, EMX1, EN1, EN2, ENC1,
ENDOD1, ENDOG, ENDOU, ENG, ENGASE, ENHO, ENKUR, ENO1, ENO1-AS1, ENO2, ENOPH1, ENOX1, ENOX2, ENPP2, ENPP4, ENPP5, ENSA, ENTPD3-AS1, ENTPD7, ENY2, EOLA1, EOLA2, EOMES, EP300, EP400P1,
EPAS1, EPB41, EPB41L5, EPC1, EPC2, EPDR1, EPG5, EPGN, EPHA10, EPHA4, EPHA7, EPHB1, EPHB3, EPHB4, EPHX3, EPM2A, EPM2AIP1, EPOP, EPOR, EPS15, EPS8, EPSTI1, ERAL1, ERAP1, ERBB2,
ERBIN, ERC2, ERC2-IT1, ERCC1, ERCC2, ERCC3, ERCC5, ERCC6, ERCC6L, ERCC6L2, ERCC6L2-AS1, ERCC8, ERG28, ERGIC1, ERH, ERI2, ERI3, ERICH1, ERLIN1, ERLN, ERMARD, ERMP1, ERO1A, ERO1B, ERP29,
ERP44, ERRFI1, ERV3-1, ERVK13-1, ESCO1, ESCO2, ESD, ESPL1, ESPN, ESR2, ESRP2, ESRRA, ESS2, ESYT1, ESYT2, ETAA1, ETF1, ETFA, ETFB, ETFDH, ETV1, ETV4, ETV5, ETV6, EVI2A,
EVI5L, EVL, EWSAT1, EWSR1, EXD1, EXO5, EXOC1, EXOC4, EXOC6, EXOSC1, EXOSC2, EXOSC5, EXOSC7, EXOSC8, EXOSC9, EXPH5, EXT1, EXTL1, EXTL2, EYA1, EZH2, F10, F11R, FA2H, FAABTP,
FAAH2, FAAP100, FAAP24, FABP5, FADS1, FADS2, FADS3, FAF1, FAH, FAHD1, FAHD2A, FAM110A, FAM110B, FAM110D, FAM111A, FAM111B, FAM114A2, FAM117A, FAM117B, FAM120A, FAM120AOS, FAM120B, FAM133A, FAM135A, FAM138D,
FAM13B, FAM149B1, FAM156A, FAM161A, FAM161B, FAM162A, FAM167A, FAM168A, FAM168B, FAM174B, FAM174C, FAM184A, FAM185A, FAM199X, FAM204A, FAM20B, FAM20C, FAM215A, FAM216A, FAM217B, FAM218A, FAM219A, FAM221A, FAM221B, FAM222A,
FAM227B, FAM234A, FAM32A, FAM3C, FAM43A, FAM47E, FAM50B, FAM53A, FAM53C, FAM76A, FAM76B, FAM78A, FAM81A, FAM89B, FAM91A1, FAM9A, FAM9B, FAM9C, FAN1, FANCA, FANCB, FANCC, FANCE, FANCF, FANCG,
FANCM, FANK1, FAR1, FARP2, FAS, FAS-AS1, FASN, FASTK, FASTKD1, FASTKD3, FASTKD4, FASTKD5, FAT4, FAU, FBF1, FBH1, FBXL14, FBXL15, FBXL17, FBXL19, FBXL19-AS1, FBXL2, FBXL20, FBXL5, FBXL6,
FBXL8, FBXL9P, FBXO11, FBXO15, FBXO16, FBXO24, FBXO25, FBXO27, FBXO31, FBXO33, FBXO34, FBXO36, FBXO45, FBXO46, FBXO5, FBXO8, FBXW11, FBXW7, FCGR2A, FCHO1, FCHSD2, FCRLA, FDFT1, FDPS, FDX1,
FDXACB1, FDXR, FECH, FEM1A, FEM1C, FER, FERMT3, FERRY3, FGD2, FGD6, FGF2, FGF22, FGF7, FGF8, FGF9, FGFBP3, FGFR1OP2, FGFR2, FGGY, FH, FHIP1A, FHIP1B, FHIP2B, FHIT, FHOD1,
FIBCD1, FIBP, FICD, FIG4, FIMP1, FIP1L1, FITM2, FIZ1, FKBP14, FKBP15, FKBP1A, FKBP1A-SDCBP2, FKBP2, FKBP3, FKBP4, FKBP7, FKBP8, FKBPL, FLACC1, FLAD1, FLII, FLJ21408, FLJ22184, FLJ25758, FLJ30679,
FLJ36777, FLJ42351, FLNC, FLVCR1, FLVCR1-DT, FLYWCH1, FLYWCH2, FMC1, FMNL1, FMNL2, FMNL3, FMO4, FN3KRP, FNBP4, FNDC11, FNIP1, FNIP2, FNTB, FOS, FOSB, FOXA1, FOXA3, FOXC2, FOXD1, FOXD2,
FOXG1, FOXJ1, FOXK2, FOXL2, FOXL2NB, FOXM1, FOXN2, FOXN3, FOXO1, FOXO3, FOXRED1, FOXRED2, FPGS, FRA10AC1, FRAT2, FREM2, FRG1, FRK, FRMD5, FRMD8, FRS3, FRYL, FSIP1, FSTL4, FTH1,
FTL, FTLP10, FTO, FTSJ1, FUBP3, FUCA1, FUNDC2, FUS, FUT2BP, FUT8, FXR1, FXR2, FYCO1, FYN, FYTTD1, FZD2, FZD4, FZD5, FZD7, FZD8, G0S2, G3BP1, G3BP2, G6PC3, G6PD,
GAB3, GABARAPL1, GABARAPL2, GABPA, GABPB1, GABPB1-IT1, GABRA3, GABRG1, GABRQ, GADD45A, GADD45B, GADD45G, GAL3ST2, GALC, GALNT18, GALNT2, GALNT6, GALT, GAN, GANAB, GANC, GAPDH, GAR1, GARIN5A, GARRE1,
GART, GAS2L3, GAS5, GATA3, GATA4, GATA6, GATAD2A, GATAD2B, GATD3, GATM, GBA1, GBA1LP, GBE1, GBF1, GBP2, GBP5, GBX2, GCA, GCAT, GCDH, GCFC2, GCH1, GCHFR, GCLM, GCSAM,
GCSH, GDAP2, GDE1, GDF11, GDF9, GDI2, GDPD5, GDPGP1, GEM, GEMIN8, GEMIN8P4, GEN1, GET1, GET3, GET4, GFI1, GFI1B, GFM1, GFOD1, GFPT1, GFPT2, GGA1, GGCT, GGH, GGNBP2,
GGPS1, GGT6, GHDC, GHITM, GID4, GID8, GIMAP8, GIN1, GINM1, GINS1, GINS2, GINS4, GIPC1, GIT1, GK, GK5, GLA, GLB1, GLB1L, GLB1L2, GLCCI1, GLCE, GLDC, GLE1, GLI1,
GLIPR1L2, GLMN, GLO1, GLOD4, GLRA1, GLRA3, GLRX, GLRX5, GLS, GLS2, GLT8D1, GLTP, GLUD1, GLUL, GLYR1, GM2A, GMDS, GMEB1, GMFB, GMNC, GMNN, GMPPB, GMPR, GMPS, GNA11,
GNA12, GNA13, GNAI2, GNAI3, GNAS-AS1, GNAZ, GNB1L, GNB2, GNB3, GNE, GNG5, GNG7, GNGT2, GNL2, GNL3, GNL3L, GNMT, GNPDA2, GNPTAB, GNPTG, GNRHR2, GNS, GOLGA1, GOLGA2, GOLGA4,
GOLGA5, GOLGA7, GOLGB1, GOLIM4, GOLPH3L, GOLT1B, GON7, GOPC, GORAB, GORASP2, GOSR1, GOT1, GPALPP1, GPAM, GPATCH11, GPATCH2L, GPATCH3, GPATCH8, GPBP1, GPBP1L1, GPC1, GPC2, GPCPD1, GPD1L, GPHN,
GPHRA, GPN2, GPN3, GPR107, GPR108, GPR132, GPR137, GPR137B, GPR137C, GPR15, GPR153, GPR157, GPR158, GPR18, GPR180, GPR19, GPR3, GPR65, GPR82, GPR84, GPR85, GPRC5A, GPRIN3, GPSM2, GPT,
GPX1, GPX2, GPX3, GPX4, GRAMD2A, GRB7, GREM2, GRHL1, GRHPR, GRIPAP1, GRK6, GRM8, GRN, GRPEL1, GRPR, GRSF1, GRWD1, GSDME, GSE1, GSK3A, GSK3B, GSPT1, GSS, GSTA4, GSTM2,
GSTO2, GSTP1, GSTT1, GSTZ1, GTF2A1, GTF2B, GTF2E1, GTF2F1, GTF2H3, GTF2I, GTF2IRD1, GTF2IRD2, GTF2IRD2B, GTF3C1, GTF3C2, GTF3C5, GTF3C6, GTPBP1, GTPBP2, GTPBP3, GTPBP4, GTSE1, GTSE1-DT, GTSF1L, GUCA2A,
GUCD1, GUCY1B1, GUK1, GUSBP1, GUSBP2, GUSBP4, GUSBP5, GYG2, GYPB, GYS1, GZF1, GZMA, GZMB, H1-1, H1-10, H1-10-AS1, H1-2, H1-3, H1-4, H1-5, H1-6, H1-7, H1-9P, H19, H2AC1,
H2AC11, H2AC12, H2AC13, H2AC14, H2AC15, H2AC16, H2AC17, H2AC20, H2AC21, H2AC25, H2AC2P, H2AC4, H2AC6, H2AC7, H2AC8, H2AJ, H2AP, H2AX, H2AZ1, H2AZ2, H2BC1, H2BC10, H2BC11, H2BC12, H2BC13,
H2BC14, H2BC15, H2BC17, H2BC18, H2BC21, H2BC26, H2BC3, H2BC4, H2BC5, H2BC6, H2BC7, H2BC8, H2BC9, H2BW1, H2BW2, H3-3A, H3-3B, H3-4, H3C1, H3C10, H3C11, H3C12, H3C13, H3C2, H3C3,
H3C4, H3C6, H3C7, H3C8, H3P6, H4C1, H4C13, H4C3, H4C5, H4C8, HABP4, HACD2, HACL1, HACL2, HADH, HADHA, HADHB, HAGH, HAND2, HAND2-AS1, HAO2, HAPLN1, HAPLN2, HAPSTR1, HAR1A,
HAR1B, HARBI1, HAT1, HAUS3, HAUS6, HAUS7, HAVCR2, HAX1, HBG2, HBP1, HCCS, HCFC1R1, HCG18, HCG25, HCLS1, HCN3, HDAC1, HDAC11, HDAC2, HDAC4, HDAC5, HDAC6, HDAC7, HDGF, HDGFL2,
HDGFL3, HDHD5-AS1, HDIP1, HDLBP, HEATR1, HEATR5A, HEATR5B, HECA, HECTD2, HECTD3, HEG1, HELB, HELLS, HELQ, HEMK1, HEMK2, HEPH, HERC2P2, HERC3, HERC5, HERC6, HERPUD1, HES1, HES4, HES6
